GO term: response to fructose
Species: Bos taurus
Database: Gene Ontology annotations
Description: Any process that results in a change in state or activity of a cell or an organism (in terms of movement, secretion, enzyme production, gene expression, etc.) as a result of a fructose stimulus.
Identifier: GO:0009750
Synonyms: response to fructose stimulus
Parent terms: is a response to hexose
Child terms with annotated genes: cellular response to fructose stimulus (1)
Aspect: biological process
Evidence codes: ISS sequence or structural similarity

Genes annotated directly (1):
- SLC2A5 (solute carrier family 2 (facilitated glucose/fructose transporter), member 5): involved in, ISS
